# limb joint morphogenesis

Organism: Homo sapiens
Source: Gene Ontology annotations
Aspect: biological process
Evidence codes: IEA electronic annotation

The process in which the anatomical structures of a limb joint are generated and organized. A limb joint is a flexible region that separates the rigid sections of a limb to allow movement in a controlled manner.

Genes annotated directly (1):
- COL3A1 (collagen type III alpha 1 chain): involved in, IEA

Further genes annotated to more specific terms (3):
CTNNB1, OSR1, OSR2

Identifier: GO:0036022
Parent terms: is a anatomical structure morphogenesis; part of limb morphogenesis
Child terms with annotated genes: embryonic skeletal limb joint morphogenesis (3)
